Organism: Homo sapiens
Source: miEAA, miRWalk Pathways mature

microRNAs (25):
hsa-miR-30e-3p, hsa-miR-26b-5p, hsa-miR-342-3p, hsa-mir-1258, hsa-miR-107, hsa-miR-615-3p, hsa-miR-224-5p, hsa-miR-760, hsa-miR-9-5p, hsa-miR-30a-3p, hsa-miR-192-5p, hsa-miR-21-5p, hsa-miR-155-5p, hsa-miR-103a-3p, hsa-miR-122-5p, hsa-miR-25-3p, hsa-miR-484, hsa-let-7b-5p, hsa-miR-23b-3p, hsa-miR-335-5p, hsa-miR-92a-3p, hsa-miR-181a-5p, hsa-miR-941, hsa-miR-1258, hsa-miR-16-5p

microRNA set: hsa00531 Glycosaminoglycan degradation
